H3K36me3 CH12.LX mm9 (part 1 of 2)
Mus musculus, Enrichr library ENCODE Histone Modifications 2015

Set type: genes marked by a histone modification in a cell type, from ChIP-seq
Resource: http://genome.ucsc.edu/ENCODE/downloads.html

Genes (4029):
0610005C13Rik, 0610009L18Rik, 0610030E20Rik, 0610039K10Rik, 0610040B10Rik, 0610040F04Rik, 1110004F10Rik, 1110019D14Rik, 1110028F11Rik, 1110038B12Rik, 1110059G10Rik, 1600002D24Rik, 1600012H06Rik, 1700001G11Rik, 1700001K19Rik, 1700007J10Rik, 1700008J07Rik, 1700012D01Rik, 1700016L04Rik, 1700027J07Rik, 1700030K09Rik, 1700034H15Rik, 1700034J05Rik, 1700034P13Rik, 1700048M11Rik,
1700054M17Rik, 1700056E22Rik, 1700067K01Rik, 1700084E18Rik, 1700086O06Rik, 1700094J05Rik, 1700101I11Rik, 1700102P08Rik, 1700109H08Rik, 1700110K17Rik, 1700120C14Rik, 1700120K04Rik, 1810009A15Rik, 1810010H24Rik, 1810024B03Rik, 1810030O07Rik, 1810044D09Rik, 2010320M18Rik, 2200002D01Rik, 2210016L21Rik, 2210408I21Rik, 2310011J03Rik, 2310033P09Rik, 2310034G01Rik, 2310065F04Rik,
2410006H16Rik, 2410012E07Rik, 2410017I17Rik, 2500004C02Rik, 2510002D24Rik, 2610020C07Rik, 2610318N02Rik, 2810408A11Rik, 2810429I04Rik, 2900060B14Rik, 2900076A07Rik, 2900097C17RIK, 3000002C10Rik, 3110001I22RIK, 3110009E18Rik, 3110070M22Rik, 3830408C21Rik, 4632427E13Rik, 4732491K20Rik, 4833420G17Rik, 4833439L19Rik, 4930444P10Rik, 4930455C13Rik, 4930471M09Rik, 4930478L05Rik,
4930481A15Rik, 4930487H11Rik, 4930488L21Rik, 4930502E09Rik, 4930507D05Rik, 4930513N10Rik, 4930520O04Rik, 4930524O05Rik, 4930528A17Rik, 4930539J05Rik, 4930549G23Rik, 4930562F07Rik, 4930565N06Rik, 4930579G18Rik, 4930590J08Rik, 4930594C11Rik, 4931403G20Rik, 4931406H21Rik, 4931431C16Rik, 4931440P22Rik, 4933405D12Rik, 4933406J10Rik, 4933408J17Rik, 4933412E12Rik, 4933416M07Rik,
4933417D19Rik, 4933422A05Rik, 4933424G05Rik, 4933427D14Rik, 4933430I17Rik, 4933431G14Rik, 4933432I03Rik, 4933432I09Rik, 5031439G07Rik, 5730408K05Rik, 5730409E04Rik, 5730416F02Rik, 5730480H06Rik, 5730488B01Rik, 5830432E09Rik, 5830454E08Rik, 6230400D17Rik, 6330407A03Rik, 6330409D20Rik, 6330418K02Rik, 6330549D23Rik, 6430550D23Rik, 6430562O15Rik, 6430706D22Rik, 9130221H12Rik,
9130401M01Rik, 9230114K14Rik, 9330020H09Rik, 9330151L19Rik, 9330179D12Rik, 9430060I03Rik, 9430083A17Rik, 9530068E07Rik, 9530082P21Rik, 9930014A18Rik, A230056J06Rik, A230073K19RIK, A230108P19Rik, A330069E16Rik, A630089N07Rik, A730008H23Rik, A730090N16Rik, A830082N09Rik, A930013F10Rik, A930019D19Rik, A930041C12Rik, AA415398, AA543186, Aanat, Aars1,
Aasdhppt, Abca2, Abca3, Abca7, Abcb10, Abcb6, Abcb9, Abcc1, Abcc4, Abcc5, Abcd1, Abcd4, Abcf1, Abcf2, Abcf3, Abcg4, Abhd1, Abhd11os, Abhd14a, Abhd14b, Abhd15, Abhd16a, Abhd16b, Abhd17a, Abhd17c,
Abhd8, Abt1, Abtb3, Acaa2, Acaca, Acad10, Acad11, Acad12, Acad8, Acad9, Acadl, Acadm, Acads, Acadvl, Acap1, Acap2, Acap3, Acat1, Acat3, Acbd3, Acbd4, Acbd6, Accs, Ccr10, Ackr4, Ackr2,
Acly, Aco1, Aco2, Acot11, Acot13, Acox1, Acox3, Acp1, Acp2, Acp4, Acrbp, Acsf2, Acsf3, Acsl1, Acsl6, Actb, Actg1, Actl10, Actl6a, Actl7a, Actl7b, Acy1, Adam1a, Adam1b, Adam32,
Adam4, Adap2, Adar, Adck1, Adck5, Adcy9, Adh5, Adhfe1, Adi1, Adig, Adnp, Adpgk, Adprh, Adprm, Adprs, Adra2a, Adrb2, Adrm1, Adsl, Adss1, Aebp2, AF357399, Aff1, Aff4, Afg2b,
Afg3l1, Afg3l2, Agap2, Agbl2, Ager, Agfg2, Agpat1, Agpat3, Agpat5, Agtpbp1, Ahsa1, AI115009, AI413582, AI480653, AI506816, AI507597, AI597479, AI837181, AI848285, AI854703, Aifm3, Aimp2, Airim, Airn, Ajm1,
AK010878, Ak2, Ak5, Akap5, Akip1, Akr1e1, Akt1, Aldh16a1, Aldh3a2, Aldh9a1, Aldoc, Alg1, Alg2, Alg3, Alg8, Alkbh3os1, Alkbh4, Amdhd2, Amh, Amigo3, Ammecr1l, Amt, Anapc1, Anapc10, Anapc11,
Anapc15, Anapc16, Anapc2, Anapc4, Anapc5, Anapc7, Angel2, Angptl1, Angptl4, Angptl7, Angptl8, Ankle1, Ankmy1, Ankmy2, Ankrd13a, Ankrd13c, Ankrd13d, Ankrd23, Ankrd33b, Ankrd34a, Ankrd49, Ankrd50, Ankrd52, Ankrd53, Ankrd61,
Anks3, Anxa9, Aoc3, Aopep, Ap1ar, Ap1b1, Ap1g2, Ap1m1, Ap1s1, Ap1s3, Ap2a1, Ap2a2, Ap2b1, Ap2m1, Ap2s1, Ap3b1, Ap3d1, Ap3m1, Ap3m2, Ap3s1, Ap3s2, Apba3, Apbb3, Aph1c, Api5,
Apoa5, Apoe, Apof, Apom, Appbp2, Aprt, Araf, Arf6, Arfgap1, Arfgap2, Arfgap3, Arhgap15os, Arhgap23, Arhgap27, Arhgap33, Arhgap45, Arhgap5, Arhgdia, Arhgdig, Arhgef1, Arhgef11, Arhgef25, Arhgef39, Arhgef4, Arid3b,
Arl10, Arl11, Arl16, Arl5c, Arl6ip4, Arl8a, Arl8b, Armc1, Armc10, Armc5, Armc6, Armc9, Armcx2, Armcx5, Arrb2, Art4, As3mt, Ascc1, Ascc2, Ash1l, Ash2l, Asnsd1, Asphd1, Aspscr1, Astl,
Atad3a, Atcayos, Atf1, Atf2, Atf3, Atf4, Atf5, Atf6, Atf6b, Atf7, Atg13, Atg16l1, Atg16l2, Atg2a, Atg2b, Atg3, Atg4a, Atg4b, Atg4d, Atg5, Atg9a, Atic, Atl1, Atl2, Atn1,
Atp23, Atp5f1a, Atp5f1b, Atp5f1c, Atp5f1d, Atp5f1e, Atp5if1, Atp5mc1, Atp5mc2, Atp5mc3, Atp5me, Atp5mf, Atp5pb, Atp5pd, Atp5po, Atp6v0b, Atp6v0c, Atp6v0c-ps2, Atp6v1f, Atp6v1g2, Atp6v1h, Atp8b2, Atp8b3, Atrn, Atxn3,
Atxn7, Atxn7l3b, AU022252, AU040320, Aup1, Aurkaip1, AV051173, Avil, Avpi1, Avpr2, Axin1, AY074887, B130006D01Rik, B130034C11Rik, B3galt2, B3galt4, B3gnt4, B3gnt9, B4galt2, B4galt3, B4galt7, B9d1, B9d2, Babam1, Bacc1,
Bax, Baz1a, Baz1b, Baz2a, Bbip1, Bbs1, Bbs10, BC002163, BC005624, BC005764, BC017612, BC020402, BC022687, BC024978, BC029214, BC029722, BC031181, BC033916, BC035044, BC037034, BC037704, BC039966, BC048609, BC048644, BC051226,
BC051537, BC055324, BC056474, BC090627, Bcap31, Bckdk, Bcl10, Bcl3, Bcl7c, Bcl9l, Bcs1l, Bdh1, Bdkrb1, Bdp1, Bex3, Bfar, Bhlhb9, Bhlhe40, Bicra, Bid, Birc2, Birc3, Birc5, Bkgd, Bloc1s2,
Bltp2, Bltp3a, Blvra, Bmi1, Bmp6, Bms1, Bnip3l, Bola3, Brd8, Brd8dc, Bricd5, Brk1, Brms1l, Bscl2, Bsg, Bst1, Bst2, Btbd2, Btbd6, Btbd8, Btbd9, Btf3, Btf3l4, Btg1, Btg2,
Btnl2, Btrc, Bub1, Bub1b, Bub3, Bud13, Bud31, C030037D09Rik, C130036L24Rik, C130050O18Rik, C130060C02Rik, C1galt1, C1ql3, C1qtnf12, C1qtnf5, C2cd2l, C2cd4d, C330013E15Rik, C330018D20Rik, C4a, C4b, C530005A16Rik, C78339, C87436, C8g,
C920009B18Rik, C920021L13Rik, Ca15, Cables2, Cabp4, Cacna1d, Cacna1e, Cage1, Calhm2, Camk2g, Camk2n2, Camkk1, Camkmt, Camta2, Capn15, Capza1, Cars1, Casp4, Catsper2, Cavin4, Cbfa2t3, Cbr1, Ccar1, Ccar2, Ccdc121rt3,
Ccdc137, Ccdc142, Ccdc154, Ccdc157, Ccdc166, Ccdc167, Ccdc186, Ccdc191, Ccdc24, Ccdc28b, Ccdc62, Ccdc74a, Ccdc78, Ccdc85b, Ccdc85c, Ccdc97, Ccer2, Ccl1, Ccl22, Ccl25, Ccl5, Ccnl1, Ccnl2, Ccnq, Ccp110,
Ccrl2, Ccser2, Cct6a, Cct6b, Cd24a, Cd27, Cd2bp2, Cd320, Cd52, Cd59a, Cd68, Cd69, Cd70, Cd83, Cdc14b, Cdc16, Cdc20, Cdc23, Cdc26, Cdc27, Cdc34, Cdc37, Cdc40, Cdc42se1, Cdc45,
Cdc5l, Cdca2, Cdca3, Cdca4, Cdca5, Cdca7, Cdca7l, Cdca8, Cdcp2, Cdh24, Cdk12, Cdk2ap2, Cdk5r1, Cdk7, Cdkl4, Cdo1, Ceacam16, Cebpzos, Cel, Cenatac, Cend1, Cenpa, Cenpb, Cenpf, Cenph,
Cenpn, Cenpt, Cep135, Cep162, Cep170, Cep19, Cep295, Cep76, Cep89, Cep95, Cfap119, Cfap141, Cfap410, Cfap53, Cfap70, Cfap73, Cfap97, Cfdp1, Cfl1, Cfl2, Chad, Champ1, Chchd1, Chchd10, Chchd5,
Chd2, Chd3, Chd4, Chd5, Chd8, Cherp, Chkb, Chml, Chmp2a, Chpf, Chrnb1, Chst12, Chuk, Ciart, Cib1, Cideb, Cilk1, Cilp2, Cirbp, Cisd3, Cited2, Ckap2l, Ckap5, Ckb, Cklf,
Ckmt1, Clasp1, Clasp2, Clasrp, Clcn4, Cldn15, Cldn20, Cldn25, Cldn5, Clec2i, Clhc1, Clic3, Clptm1l, Clta, Cmtm1, Cmya5, Cnbd2, Cnbp, Cnot10, Cnot12, Cnot7, Cnppd1, Cnpy2, Cnpy3, Cnpy4,
Cnst, Cntd1, Cntf, Cntnap1, Coa3, Coa4, Coa5, Coa7, Coasy, Cog1, Cog4, Cog8, Col10a1, Col11a2, Col23a1, Col9a3, Commd1, Commd2, Commd4, Commd5, Commd6, Commd8, Commd9, Comt, Comtd1,
Copa, Copb1, Copb2, Cope, Copg1, Cops2, Cops3, Cops4, Cops5, Cops6, Cops7a, Cops7b, Cops8, Copz1, Coq3, Coq4, Coq8b, Coro7, Cort, Cox10, Cox11, Cox14, Cox17, Cox18, Cox20,
Cox5a, Cox5b, Cox6c, Cox7a2, Cox7c, Cox7c-ps1, Cox8a, Cox8b, Coxfa4l2, Coxfa4l3, Cpap, Cpeb4, Cpsf1, Cpsf3, Cpsf4, Cpsf7, Cpt1b, Cpt1c, Cptp, Cracr2a, Creb3, Crtap, Crtc1, Crtc2, Crtc3,
Cryzl1, Cs, Csf2ra, Csf2rb, Csf2rb2, Csnk1a1, Csnk1d, Csnk1g1, Csnk1g2, Csnk2b, Cspg5, Cstf1, Cstf2, Cstf2t, Cstf3, Cstpp1, Ctdnep1, Ctnnal1, Ctnnbl1, Ctse, Ctxn1, Cuedc2, Cul4a, Cul7, Cx3cl1,
Cxcl10, Cxcl16, Cxcr6, Cxxc1, Cyb561d1, Cyb561d2, Cyb5a, Cyb5b, Cyb5d1, Cyb5r1, Cyb5r3, Cyb5rl, Cyba, Cyc1, Cyfip2, Cyp26c1, Cyp27b1, Cyp2t4, Cyp4f13, Cyren, Cyria, Cyrib, D030047H15Rik, D030056L22Rik, D130017N08Rik,
D130020L05Rik, D130043K22Rik, D17H6S53E, D330050I16Rik, D430020J02Rik, D4Ertd617e, D630041G03Rik, D730001G18RIK, D8Ertd738e, D930007P13Rik, Daam1, Dact1, Dapk3, Dbi, Dbil5, Dbndd2, Dbt, Dcdc2b, Dck, Dclre1c, Dctn2, Dctn5, Dctpp1, Dcun1d1, Dcxr,
Ddah2, Ddi2, Ddit3, Ddit4, Ddt, Ddx19b, Ddx23, Ddx24, Ddx39b, Ddx46, Ddx5, Ddx52, DEAR1, Decr1, Decr2, Dedd2, Defb7, Dele1, Dennd2d, Depdc1a, Depdc1b, Depdc5, Depp1, Dgcr8, Dgkh,
Dglucy, Dhcr7, Dhdh, Dhfr, Dhps, Dhrs1, Dhrs4, Dhx8, Dhx9, Diaph1, Dido1, Diras2, Dis3, Dlat, Dlg1, Dlgap5, Dll3, Dmac1, Dmac2, Dmap1, Dmxl2, Dna2, Dnaaf2, Dnajb14, Dnajb3,
Dnajc30, Dnajc7, Dnajc9, Dnase1, Dnase1l1, Dnase1l2, Dnase1l3, Dnd1, Dnmt3aos, Doc2g, Dock2, Dolpp1, Donson, Gpt, Dph2, Dqx1, Drap1, Drc4, Drg2, Drosha, Dscc1, Dsn1, Dtnbp1, Dtx2, Dtymk,
Dus1l, Dus2, Dus3l, Dusp18, Dusp2, Dusp28, Dvl2, Dxo, Dynlt4, E030024N20Rik, E030030I06Rik, E130018N17Rik, E130112N10Rik, E230016M11Rik, E2f4, E330020D12Rik, E330033B04Rik, E530011L22Rik, Ears2, Ech1, Echdc2, Echdc3, Eci1, Ecm1, Edc4,
Edf1, Eea1, Eef1a1, Eef1akmt1, Eef1b2, Eef1e1, Eefsec, Eepd1, Efhd2, Efnb2, Efnb3, Egfl8, Ehbp1, Ehbp1l1, Eid3, Eif1, Eif1ad, Eif2ak2, Eif2b1, Eif3f, Eif3i, Eif4a1, Eif4a2, Eif4a3, Eif4ebp1,
Eif4ebp3, Eif4g1, Eif4g2, Eif4g3, Elac2, Elf1, Elf2, Elf3, Elmo1, Elmo2, Elmo3, Elof1, Elovl1, Elovl5, Elp1, Elp2, Elp3, Elp5, Elp6, Emc1, Emc10, Emc2, Emc3, Emc4, Emc6,
Emc8, Emc9, Eme1, Eme2, Emg1, Eml2, Eml3, Eml6, Emp3, Endog, Endou, Endov, Eno1, Eno2, Eno3, Eno4, Enoph1, Ensa, Entpd4, Entpd6, Entpd7, Entr1, Eny2, Eogt, Eola1,
Epb41l4aos, Ephx3, Epm2aip1, Epn1, Epop, Eps8l1, Ercc6l2, Erg28, Eri2, Eri3, Erlec1, Erln, Ermard, Espnl, Esrp2, Etaa1, Etohd2, Exoc1, Exoc3, Exoc4, Exoc7, Exoc8, Exosc6, F3, Faap100,
Faap24, Fabp12, Fadd, Faf2, Fam110a, Fam120a, Fam120b, Fam13b, Fam151b, Fam174c, Fam209, Fam20b, Fam220a, Fam222b, Fam227a, Fam229a, Fam229b, Fam243, Fam246a, Fam24a, Fam24b, Fam32a, Fam43a, Fam50a, Fam89b,
Fam98c, Fan1, Fancd2, Fancd2os, Farp2, Fasn, Fastk, Fastkd1, Fastkd2, Fastkd3, Fastkd5, Fau, Fbll1, Fbrs, Fbxl14, Fbxl22, Fbxl6, Fbxo40, Fbxo48, Fbxo6, Fbxw11, Fbxw17, Fcer1g, Fcgr4, Fchsd1,
Fchsd2, Fcsk, Fdft1, Fdx2, Fdxacb1, Fem1al, Fen1, Ffar1, Fibp, Ficd, Fignl1, Filip1l, Fiz1, Fkbp11, Fkbp1a, Fkbpl, Flot1, Flot2, Fnbp4, Fndc5, Fndc9, Fnip1, Foxd2os, Foxn3, Foxo3,
Foxred1, Foxred2, Frey1, Frs3os, Fsbp, Fscn3, Ftl1, Fto, Ftsj1, Ftsj3, Fuom, Fus, Fut1, Fuz, Fv1, Fxn, Rufy3, Fyn, Fzd7, G530011O06Rik, G6B, G6pdx, Gaa, Gabarap, Gabarapl2,
Gabpb2, Gadd45b, Gadd45gip1, Gal3st2b, Galk1, Galns, Galnt12, Galnt6, Galr2, Galr3, Gamt, Ganab, Ganc, Gapdh, Gar1, Garin3, Garin5a, Garre1, Gars1, Gart, Gas2l1, Gas5, Gask1a, Gask1b, Gatad2b,
Gatc, Gba1, Gcnt7, Gdap10, Gdpd3, Gem, Gemin4, Get1, Get4, Gfer, Gfi1, Gfm1, Gfm2, Gfpt1, Gga1, Gga3, Ggact, Ggct, Ggcx, Ggn, Ghdc, Ghrl, Gid8, Gimap1, Gimap5,
Gimap6, Gimap8, Gins2, Gjc2, Glce, Glmp, Glod4, Glra4, Glt8d1, Glud1, Glyctk, Cycs, Gm10336, Gm10390, Gm10416, Gm10509, Gm10791, Gm10804, Gm10814, Gm10865, Gm10941, Gm11110, Gm11201, Gm11517, Gm11944,
Gm12070, Gm12191, Gm12238, Gm12250, Gm12359, Gm12522, Gm14023, Gm14057, Gm14137, Gm14405, Gm15008, Gm15133, Gm15401, Gm15421, Gm15471, Gm15880, Gm16008, Gm16523, Gm16576, Gm16675, Gm16677, Gm16793, Gm16796, Gm16845, Gm16853,
Gm16861, Gm16907, Gm16973, Gm16982, Gm16998, Gm17066, Gm19345, Gm19395, Gm1943, Gm19557, Gm19897, Gm20199, Gm20300, Gm20337, Gm20604, Gm20753, Gm20756, Gm2518, Gm3086, Gm3219, Gm38431, Gm4013, Gm4278, Gm4285, Gm4371,
Gm4787, Gm5088, Gm5105, Gm5424, Gm5512, Gm5617, Gm5800, Gm5901, Gm6034, Gm614, Gm6402, Gm6525, Gm6548, Gm6568, Gm6578, Gm6607, Gm6654, Gm6682, Gm7609, Gm805, Gm8615, Gm8884, Gm9079, Gm9776, Gm9961,
Gmeb1, Gmeb2, Gmip, Gmnn, Gmppb, Gnas, Gnasas1, Gnb1l, Gnb5, Gng13, Gng14, Gng3, Gng5, Gngt2, Gnl1, Gnl3, Gnmt, Gnpat, Gnpnat1, Gns, Golph3l, Gp5, Gpaa1, Gpatch2, Gpatch4,
Gpbar1, Gpn3, Gpr107, Gpr108, Gpr132, Gpr146, Gpr15, Gpr151, Gpr152, Gpr171, Gpr183, Gpr21, Gpr52, Gpr62, Gpr68, Gpr75, Gpr84, Gps1, Gpx1, Gpx2-ps1, Gramd1a, Grin3b, Grn, Gsdmd, Gskip,
Gss, Gsto2, Gstp2, Gtf2h3, Gtf3a, Gtf3c3, Gtpbp1, Gtpbp3, Gtpbp4, Gtpbp6, Gtpbp8, Gtse1, Guca1b, Guca2a, Gucd1, Gvin-ps2, Gvin-ps4, Gypc, Gys1, Gzmm, H13, H2-Ab1, H2-DMb1, H2-Ea, H2-K1,
H2-M5, H2-Q1, H2-Q4, H2-Q6, H2-Q8, H2-T10, H2-T11-ps, H2-T13, H2-T22, H2-T23, H2-T24, H2-T25, H2-T27, H2ax, H2az1, H3f3b, H4c17, H4c18, Hacd2, Haghl, Hal, Hamp, Hamp2, Hapstr1, Haus1,
Haus2, Haus4, Haus5, Haus6, Haus8, Hax1, Hcfc1, Hcfc1r1, Ppox, Hcst, Hdac1, Hdac10, Hdac2, Hdac3, Hdac4, Hdac5, Hdac6, Hdac8, Hddc2, Heatr1, Heatr3, Heatr5b, Heatr6, Helz, Helz2,
Hemk2, Herpud1, Hes6, Hexim1, Hexim2, Hgs, Hic2, Higd1a, Higd1b, Higd2a, Hinfp, Hint1, Hip1r, Hira, Hivep1, Hjurp, Hmbs, Hmces, Hmg20b, Hmga2-ps1, Hmgb2, Hmgn2, Hmox1, Hnrnpd, Hnrnph1,
Hnrnpul1, Hnrnpul2, Hoxa1, Hoxa2, Hoxa4, Hoxa5, Hoxa9, Hoxb13, Hoxb3, Hoxc6, Hp1bp3, Hpf1, Hps1, Hs1bp3, Hs2st1, Hs6st1, Hsd11b1, Hsd11b2, Hsd17b1, Hsd17b8, Hsd3b7, Hsf1, Hsf4, Hsf5, Hsh2d,
Hsp90aa1, Hsp90ab1, Hsp90b1, Hspa13, Hspa1a, Hspa1b, Hspa1l, Hspa2, Hspa8, Hspe1, Htr2b, Hus1b, Hvcn1, Hyal1, Hyal2, Hyal3, Hycc1, Hyi, Hyls1, Hyou1, Hypk, I730030J21Rik, Iah1, Iars1, Iars2,
Icam2, Icosl, Ide, Ids, Ier3ip1, Ier5, Iffo1, Ifi27, Ifi27l2a, Ifi30, Ifi35, Ifitm2, Ifitm5, Ifngr1, Ifngr2, Ifnk, Igbp1, Igf2r, Igfals, Igflr1, Igsf6, Ik, Ikzf1, Il10ra, Il10rb,
Il11ra1, Il13, Il13ra1, Il17c, Il18bp, Il21r, Il4, Ilk, Impact, Impdh1, Impdh2, Ing4, Ino80b, Ino80e, Inpp5e, Inppl1, Insig2, Rif1, Insm2, Insyn1, Insyn2b, Ints1, Ints14, Ints2, Ints5,
Ip6k2, Ipmk, Ipo4, Ipo5, Ipo7, Ipo8, Ippk, Iqcc, Iqce, Iqcf5, Iqcg, Iqch, Iqck, Iqub, Irak1, Irak4, Ireb2, Irf1, Irf2, Irf2bp1, Irf2bp2, Irf3, Irf4, Irf7, Irf8,
Irf9, Irgq, Irs3, Isca1, Iscu, Isg20l2, Ist1, Isy1, Isyna1, Itga10, Itgb1bp1, Itgb1bp2, Itpkb, Itpr1, Itprip, Itpripl1, Ivd, Izumo1, Jak3, Jam2, Jdp2, Jmjd1c, Jmjd4, Jmjd8, Josd2,
Jpt1, Junb, Jund, Kat5, Kat8, Kazn, Kbtbd4, Kbtbd7, Kcnb1, Kcnc1, Kcnd1, Elk1, Kcnip2, Kcnj13, Kcnk7, Kcnrg, Kctd11, Kdelr1, Kdelr2, Kdm4b, Khdc3, Khnyn, Kif14, Kif20a, Kif2c,
Kif4, Kif7, Kiss1r, Sco1, Klc1, Klc2, Klc4, Klf2, Klf4, Klhdc9, Klhl10, Klhl11, Klhl17, Klhl18, Klhl21, Klhl24, Klhl25, Klhl26, Klhl28, Klhl35, Klhl38, Klhl5, Klhl6, Klhl7, Klhl9,
Kmt5a, Kntc1, Kpna1, Kpna2, Kpna3, Kpna6, Kpnb1, Kri1, Krt10, Krtcap3, Ktn1, Kyat3, L3mbtl1, Lactb, Lactb2, Lao1, Larp1, Lars2, Las1l, Lasp1, Lats1, Lcat, Lcor, Lcorl, Lct,
Ldah, Ldhal6b, Ldlrad1, Leap2, Lemd2, Lenep, Leng1, Leng8, Leng9, Letmd1, Lgals4, Lgals6, Lhfpl4, Lig1, Limd2, Lime1, Lin37, Lin7b, Lin7c, Lipt2, Llph, Lmf1, Lmf2, Lmln, Lnx2,
LOC100504608, LOC106740, LOC171588, LOC547349, Lpar2, Lratd2, Lrit3, Lrp10, Lrrc1, Lrrc14, Lrrc18, Lrrc24, Lrrc4, Lrrc69, Lrrd1, Lsm10, Lsm14a, Lsm14b, Lsmem1, Ltb4r2, Ltc4s, Ltn1, LTO1, Ly6g5b, Ly6g6c,
Ly6m, Lypla1, Lypla2, Lyrm1, Lysmd1, Lysmd3, Lysmd4, Lztr1, Lzts2, Mab21l2, Macroh2a3, Madcam1, Maea, Maf1, Maff, Mafg, Mafk, Maged1, Magee1, Maip1, Malt1, Mamdc4, Maml1, Maml2, Mamstr,
Man1a, Man1b1, Man2b1, Manba, Manf, Map3k13, Mapda, Mapk1ip1, Mapk9, Mapkap1, Mapkapk2, Mapkapk3, Mapkapk5, Mapre1, Marchf5, Marchf6, Marchf7, Mark2, Mark4, Mars1, Marveld2, Mast4, Matk, Mau2, Mavs,
Mbd2, Mbd3, Mbd6, Mblac1, Mbtps1, Mc1r, Mcat, Mcl1, Mcm2, Mcm3, Mcm4, Mcm5, Mcm6, Mcm7, Mcm8, Mcoln2, Mcph1, Mdh2, Mdm2, Mdm4, Mdn1, Mdp1, Mea1, Meaf6, Mecr,
Med1, Med25, Med4, Med7, Med8, Med9, Mef2b, Melk, Men1, Mepce, Mettl1, Mettl18, Mettl2, Mettl25b, Mettl26, Mettl6, Mettl8, Mfap1b, Mfap2, Mfap3, Mfap4, Mfn2, Mfrp, Mfsd11, Mgat4a,
Mgat4b, Mgrn1, Micall1, Micos10, Micos13, Micu2, Mid2, Midn, Mien1, Mier1, Mier2, Mif4gd, Miip, Mir101b, Mir103-1, Mir103-2, Mir106b, Mir107, Mir10b, Mir1190, Mir1224, Mir1249, Mir1306, Mir133a-1, Mir135a-1,
Mir138-2, Mir140, Mir141, Mir142, Mir144, Mir146, Mir147, Mir150, Mir155, Mir15a, Mir15b, Mir16-1, Mir16-2, Mir17, Mir17hg, Mir18, Mir181a-1, Mir181b-1, Mir182, Mir183, Mir1839, Mir1843a, Mir1843b, Mir185, Mir186,
Mir1892, Mir1894, Mir1896, Mir1898, Mir1902, Mir1905, Mir191, Mir192, Mir1930, Mir1933, Mir1936, Mir194-1, MIR1940, Mir1943, Mir1948, Mir1949, Mir1955, Mir195a, Mir1960, Mir1966, Mir1967, Mir196b, Mir1981, Mir1982, Mir199a-1
